Organism: Homo sapiens
Source: Enrichr library Azimuth Cell Types 2021
Set type: marker genes of a cell type
Resource: https://azimuth.hubmapconsortium.org/

Genes (14):
ANKRD36C, CAPS, CCDC170, CDHR3, CIBAR2, CIMIP1, DNAH6, FANK1, MALAT1, MS4A8, RSPH1, SLCO3A1, SNTN, ZMYND10

Set: Ciliated CL0000064
